Gene set: Supraglottic laryngeal cancer
Species: Homo sapiens
Database: Enrichr library Rare Diseases GeneRIF ARCHS4 Predictions
Set type: genes associated with a disease
Resource: https://www.ncbi.nlm.nih.gov/gene/about-generif

Genes (200):
CANT1, B4GALT1, UBE2Z, EHD2, ABCD1, SDF4, CTSA, CYFIP1, LMNA, ICAM1, ADAM9, NAGLU, SRC, ANXA11, GBA1, COL6A2, ITPRIPL2, DRAM1, CD59, RRAS, PNPLA6, GAA, ENG, SNX33, PDCD1LG2,
CAST, MYO1D, IL13RA1, LAMP1, NECTIN2, PKM, COL6A1, SPSB1, OSMR, RELB, MYO1C, TPD52L2, MXRA8, AKT1S1, FAM120A, FAM20C, TFE3, CHMP4B, MRC2, ADRM1, ECM1, SDC4, PTPN1, RHBDF1, PLXND1,
MYOF, ARPC4, C1QC, TNS3, LRRC59, BLTP2, TMEM214, PPARD, LRP1, MAN2B1, ITGB1, PLCB3, VASN, FURIN, ANXA5, SUPT6H, TGFBI, STEAP3, FLII, METRNL, BCAP31, TAX1BP3, ITGB5, EMILIN1, CD151,
HM13, MVP, CTSB, LASP1, ADAM15, LAMC1, TMBIM1, GRINA, TUBB6, VDR, CD63, TLN1, MGAT1, RCN3, CTNNA1, EFEMP2, SLC4A2, BCL3, GNG12, S100A11, MGAT4B, NBL1, ISY1-RAB43, GRN, GNB2,
SERINC2, MSC, MYO1E, NUCB1, CNOT12, SURF4, GIPC1, LAMB2, CENPB, SEC61A1, LRP10, CAPN2, PLXNB2, SPHK1, CTSL, PLEKHM2, CD81, SRXN1, UBTD1, TRIM25, PPIB, ACTN4, GANAB, RAB5C, ABCC1,
FOSL2, MYH9, LTBP2, SPR, CAPZB, HDLBP, TPM4, TMEM127, AKT1, CD9, CDKN1A, SLC9A1, CORO1B, PLAUR, SQOR, SZRD1, NDST1, CHPF2, FKBP9, P4HB, SLC39A7, LGALS1, BCL9L, TSPAN4, SQSTM1,
INF2, ACTN1, MAPKAPK2, TNFRSF12A, PLOD3, C1R, COPG1, SBNO2, RNH1, SNX9, WDR1, RRBP1, PI4K2A, RARG, GNS, LIMA1, PFKFB3, ATP13A3, NIBAN2, SHC1, CTSD, ZC3H12A, TIMP2, ARHGAP31, RAB1B,
PIEZO1, CLCF1, EHD4, EIF4G1, HEXB, TNFRSF1A, RHOC, RAB35, TMED9, TNIP1, APH1A, CTSZ, ZDHHC5, MMP14, TRIP10, PXDC1, TICAM1, NFKB2, CEBPB, PCOLCE, IER3, COLGALT1, CAPN1, CAPNS1, IGFBP4
